H3K36me3 Skeletal Muscle
Homo sapiens, Enrichr library Epigenomics Roadmap HM ChIP-seq

Set type: genes marked by a histone modification in a cell type, from ChIP-seq
Resource: http://www.roadmapepigenomics.org/

Genes (107):
ACACB, ACAT2, ADPRHL1, AGER, ATP6V0B, AVIL, CHML, CLEC4A, CUZD1, DENND2A, DNAJB7, EDC4, EIF4A1, GDPD3, JMJD7-PLA2G4B, JMJD8, JTB, KBTBD4, KCNK7, KDM6B, MAP3K2, MCRS1, MIR103A2, MIR106B, MIR140,
MIR186, MIR195, MIR206, MIR26B, MIR30C1, MIR339, MIR381, MIR483, MIR487B, MIR539, MIR671, MIR874, MIR877, MIRLET7D, MRI1, MRPL24, MVP, NDUFS3, OR10AD1, PHLPP2, PIK3C2B, PLA2G4B, PNO1, PPP1R16A, PRB1,
PRB2, PRB3, PRB4, PRH1, PRH2, PRPH2, PSENEN, PTPRA, RABGAP1, RDH5, RNF181, RSL1D1, SDHD, SF3B4, SIPA1L2, SIRT7, SLC13A3, SLC22A1, SLC4A5, SNORA64, SNORD32A, SNORD33, SURF1, SURF2, SYF2,
TAS2R19, TAS2R20, TAS2R30, TAS2R31, TAS2R33, TAS2R36, TAS2R43, TAS2R45, TAS2R46, TAS2R50, TBCB, TIMM8B, TSPYL1, TSPYL6, UBL4A, USP21, UTP14A, UTP14C, VSIG2, WDR55, ZNF117, ZNF48, ZNF490, ZNF595, ZNF708,
ZNF716, ZNF718, ZNF726, ZNF728, ZNF732, ZNF865, ZNF90
